Organism: Xenopus tropicalis
Source: Alliance of Genome Resources disease annotations
Evidence codes: IEA electronic annotation

Associated genes (1):
- g6pd (glucose-6-phosphate dehydrogenase): implicated via orthology, IEA based on G6pdx (Mmu)

Disease: favism
A glucosephosphate dehydrogenase deficiency characterized by a hemolytic reaction to consumption of broad beans.
Identifier: DOID:13628
Synonyms: Favisms; nonspherocytic hemolytic anemia due to G6PD deficiency
Parent terms: is a X-linked monogenic disease; is a congenital nonspherocytic hemolytic anemia; is a glucosephosphate dehydrogenase deficiency; is a Plant Poisoning; is a Foodborne Diseases
